Organism: Drosophila melanogaster
Source: FlyEnrichr library GO Biological Process GeneRIF Predicted zscore
Set type: genes predicted for the term from their co-expression with genes already linked to it

Genes (14):
Acf ADD1 asp Chro CoRest CycD dup jumu Klp67A Marcal1 mu2 nito rig Sas-4

Gene set: regulation of exit from mitosis (GO:0007096)
